pentose
Homo sapiens, Harmonizome dataset GeneRIF Biological Term Annotations

Set type: biological term
Association: gene-biological term associations from literature-supported statements describing functions of genes
Measurement: association by literature curation

Genes (10):
ACTB, ATM, H6PD, MAPK1, PFKFB3, PFKL, PRODH, RPE, RPIA, TP53
